# Cadherin related (CDHR)

Organism: Homo sapiens
Source: HGNC gene groups

The cadherin-related (CDHR) genes do not fit into the major cadherin or protocadherin families as they are phylogenetically clearly separated. The encoded proteins comprise at least two typical, consecutive cadherin motifs, but often more than the typical members of the cadherin and protocadherin families. Their overall domain organization differs from the members of the major cadherin family and the protocadherin family, and includes different and unique cytoplasmic domains. References: PMID:28268172.

Members (17):
- CDH23 (cadherin related 23)
- CDHR1 (cadherin related family member 1)
- CDHR2 (cadherin related family member 2)
- CDHR3 (cadherin related family member 3)
- CDHR4 (cadherin related family member 4)
- CDHR5 (cadherin related family member 5)
- CLSTN1 (calsyntenin 1)
- CLSTN2 (calsyntenin 2)
- CLSTN3 (calsyntenin 3)
- DCHS1 (dachsous cadherin-related 1)
- DCHS2 (dachsous cadherin-related 2)
- FAT1 (FAT atypical cadherin 1)
- FAT2 (FAT atypical cadherin 2)
- FAT3 (FAT atypical cadherin 3)
- FAT4 (FAT atypical cadherin 4)
- PCDH15 (protocadherin related 15)
- RET (ret proto-oncogene)

Identifier: HGNC group 24
Parent terms: subgroup of Cadherins
